Organism: Homo sapiens
Source: DisGeNET, all sources
Class: Neoplastic Process

Score 0.1 to 0.3 (55):
- TP53 (tumor protein p53)
- MC1R (melanocortin 1 receptor)
- BRCA2 (BRCA2 DNA repair associated)
- CASP8 (caspase 8)
- CTSH (cathepsin H)
- CTSS (cathepsin S)
- CYP1B1 (cytochrome P450 family 1 subfamily B member 1)
- GPR183 (G protein-coupled receptor 183)
- GPX4 (glutathione peroxidase 4)
- HAL (histidine ammonia-lyase)
- HLA-B (major histocompatibility complex, class I, B)
- IRF4 (interferon regulatory factor 4)
- KRT5 (keratin 5)
- LPP (LIM domain containing preferred translocation partner in lipoma)
- RAC1 (Rac family small GTPase 1)
- TGM3 (transglutaminase 3)
- TRPS1 (transcriptional repressor GATA binding 1)
- TYR (tyrosinase)
- HERC2 (HECT and RLD domain containing E3 ubiquitin protein ligase 2)
- EXO1 (exonuclease 1)
- COLEC10 (collectin subfamily member 10)
- SMC2 (structural maintenance of chromosomes 2)
- ZNF365 (zinc finger protein 365)
- RALY (RALY heterogeneous nuclear ribonucleoprotein)
- KANK1 (KN motif and ankyrin repeat domains 1)
- ATP11A (ATPase phospholipid transporting 11A)
- RGS22 (regulator of G protein signaling 22)
- PTPN22 (protein tyrosine phosphatase non-receptor type 22)
- FOXP1 (forkhead box P1)
- EFEMP2 (EGF-like fibulin extracellular matrix protein 2)
- ZBTB7B (zinc finger and BTB domain containing 7B)
- SLC45A2 (solute carrier family 45 member 2)
- CPVL (carboxypeptidase vitellogenic like)
- HAUS6 (HAUS augmin like complex subunit 6)
- FRMD4A (FERM domain containing 4A)
- RCC2 (regulator of chromosome condensation 2)
- SCAF1 (SR-related CTD associated factor 1)
- BACH2 (BACH transcriptional regulator 2)
- TNS3 (tensin 3)
- STN1 (STN1 subunit of CST complex)
- CLPTM1L (CLPTM1 like)
- JDP2 (Jun dimerization protein 2)
- FLACC1 (flagellum associated containing coiled-coil domains 1)
- PPARGC1B (PPARG coactivator 1 beta)
- CCDC88B (coiled-coil and HOOK domain protein 88B)
- UBAC2 (UBA domain containing 2)
- PADI6 (peptidyl arginine deiminase 6)
- SLC6A17 (solute carrier family 6 member 17)
- CASC15 (cancer susceptibility 15)
- CDKN2B-AS1 (CDKN2B and CDKN2A antisense cis and trans regulatory RNA 1)
- SPMIP7 (sperm microtubule inner protein 7)
- ZFHX4-AS1 (ZFHX4 antisense RNA 1)
- FOXP1-IT1 (FOXP1 intronic transcript 1)
- LINC00513 (long independently transcribed non-coding RNA 513)
- FGF10-AS1 (FGF10 antisense RNA 1)

Score below 0.1, mostly text-mined (9):
- PTCH1 (patched 1)
- SMO (smoothened, frizzled class receptor)
- CDKN2A (cyclin dependent kinase inhibitor 2A)
- ILK (integrin linked kinase)
- NOS2 (nitric oxide synthase 2)
- TNF (tumor necrosis factor)
- ZNF189 (zinc finger protein 189)
- SLC25A16 (solute carrier family 25 member 16)
- MIR200C (microRNA 200c)

Disease: Basal Cell Cancer
UMLS: C0751676
